CENPK
Homo sapiens, miEAA, NPInter mature

microRNAs (7):
hsa-miR-204-3p, hsa-miR-211-3p, hsa-miR-340-5p, hsa-miR-375-3p, hsa-miR-410-3p, hsa-miR-494-3p, hsa-miR-543
